Organism: Homo sapiens
Source: miEAA, GO Annotations indirect mature

microRNAs (116):
- hsa-miR-10a-5p
- hsa-miR-10b-5p
- hsa-miR-1247-3p
- hsa-miR-125b-5p
- hsa-miR-1270
- hsa-miR-1285-3p
- hsa-miR-1292-3p
- hsa-miR-1324
- hsa-miR-140-3p
- hsa-miR-1827
- hsa-miR-183-5p
- hsa-miR-18b-3p
- hsa-miR-196a-3p
- hsa-miR-203b-3p
- hsa-miR-20b-3p
- hsa-miR-2114-5p
- hsa-miR-2116-3p
- hsa-miR-2467-5p
- hsa-miR-27b-5p
- hsa-miR-3166
- hsa-miR-3187-5p
- hsa-miR-3188
- hsa-miR-335-5p
- hsa-miR-339-5p
- hsa-miR-3613-3p
- hsa-miR-3622b-5p
- hsa-miR-3663-5p
- hsa-miR-3664-3p
- hsa-miR-371a-5p
- hsa-miR-371b-5p
- hsa-miR-372-5p
- hsa-miR-373-5p
- hsa-miR-377-5p
- hsa-miR-3914
- hsa-miR-3975
- hsa-miR-4252
- hsa-miR-4302
- hsa-miR-4310
- hsa-miR-4316
- hsa-miR-4421
- hsa-miR-4426
- hsa-miR-4433a-3p
- hsa-miR-4509
- hsa-miR-455-3p
- hsa-miR-4647
- hsa-miR-4649-3p
- hsa-miR-4662b
- hsa-miR-4668-5p
- hsa-miR-4680-5p
- hsa-miR-4683
- hsa-miR-4695-5p
- hsa-miR-4722-5p
- hsa-miR-4733-5p
- hsa-miR-4768-3p
- hsa-miR-4793-3p
- hsa-miR-4797-5p
- hsa-miR-485-5p
- hsa-miR-5008-5p
- hsa-miR-508-5p
- hsa-miR-510-3p
- hsa-miR-510-5p
- hsa-miR-5189-5p
- hsa-miR-5197-5p
- hsa-miR-548aa
- hsa-miR-548ap-3p
- hsa-miR-548as-3p
- hsa-miR-548at-3p
- hsa-miR-548ay-3p
- hsa-miR-548t-3p
- hsa-miR-556-5p
- hsa-miR-5586-3p
- hsa-miR-5588-3p
- hsa-miR-561-5p
- hsa-miR-5690
- hsa-miR-5699-3p
- hsa-miR-593-5p
- hsa-miR-6086
- hsa-miR-6089
- hsa-miR-612
- hsa-miR-616-5p
- hsa-miR-620
- hsa-miR-6499-3p
- hsa-miR-6512-3p
- hsa-miR-6516-5p
- hsa-miR-658
- hsa-miR-661
- hsa-miR-665
- hsa-miR-6715a-3p
- hsa-miR-6720-3p
- hsa-miR-6720-5p
- hsa-miR-6746-5p
- hsa-miR-6749-3p
- hsa-miR-6771-5p
- hsa-miR-6776-3p
- hsa-miR-6801-5p
- hsa-miR-6807-5p
- hsa-miR-6808-5p
- hsa-miR-6828-5p
- hsa-miR-6830-5p
- hsa-miR-6843-3p
- hsa-miR-6848-3p
- hsa-miR-6849-3p
- hsa-miR-6851-3p
- hsa-miR-6860
- hsa-miR-6884-5p
- hsa-miR-6893-5p
- hsa-miR-7157-5p
- hsa-miR-7158-3p
- hsa-miR-759
- hsa-miR-766-3p
- hsa-miR-7703
- hsa-miR-7977
- hsa-miR-873-5p
- hsa-miR-939-3p
- hsa-miR-940
- hsa-miR-944

microRNA set: response to odorant (GO:1990834)
